Organism: Drosophila melanogaster
Source: Gene Ontology annotations
Aspect: biological process
Evidence codes: IBA biological aspect of ancestor; IDA direct assay; IMP mutant phenotype

Genes annotated directly (4):
- Arc1 (Activity-regulated cytoskeleton associated protein 1): involved in, IDA PMID:29328915
- CaMKII (Calcium/calmodulin-dependent protein kinase II): involved in, IBA
- Mctp (Multiple C2 domain and transmembrane region protein): involved in, IMP PMID:28485711
- Neurochondrin (neurochondrin): involved in, IBA

Further genes annotated to more specific terms (11):
- shi (shibire)
- Pi3K92E (Phosphatidylinositol 3-kinase 92E)
- Rab3 (Rab3)
- Fmr1 (Fragile X messenger ribonucleoprotein 1)
- Dys (Dystrophin)
- spz5 (spatzle 5)
- Sap47 (Synapse-associated protein 47kD)
- Snap25 (Synaptosomal-associated protein 25kDa)
- NT1 (Neurotrophin 1)
- Rab3GAP1 (RAB3 GTPase activating protein subunit 1)
- comt (comatose)

GO term: regulation of neuronal synaptic plasticity
A process that modulates neuronal synaptic plasticity, the ability of neuronal synapses to change as circumstances require. They may alter function, such as increasing or decreasing their sensitivity, or they may increase or decrease in actual numbers.
Identifier: GO:0048168
Parent terms: is a regulation of synaptic plasticity
Child terms with annotated genes: regulation of neuronal synaptic plasticity in response to neurotrophin (2); regulation of long-term neuronal synaptic plasticity (2); regulation of short-term neuronal synaptic plasticity (7)
